Gene list: Type II pneumocyte:Lung
Species: Homo sapiens
Database: Enrichr library CellMarker Augmented 2021
Set type: marker genes of a cell type
Resource: http://biocc.hrbmu.edu.cn/CellMarker/

Genes (102):
- PLEKHS1 (pleckstrin homology domain containing S1)
- CFB (complement factor B)
- BHLHE40 (basic helix-loop-helix family member e40)
- SLC6A14 (solute carrier family 6 member 14)
- C4A (complement C4A (Chido/Rodgers blood group))
- FMO2 (flavin containing dimethylaniline monoxygenase 2)
- SERPINA3 (serpin family A member 3)
- MSLN (mesothelin)
- ITGB6 (integrin subunit beta 6)
- TM4SF1 (transmembrane 4 L six family member 1)
- SFTPC (surfactant protein C)
- PRR15L (proline rich 15 like)
- BPIFB1 (BPI fold containing family B member 1)
- SCTR (secretin receptor)
- SLC26A9 (solute carrier family 26 member 9)
- MUC1 (mucin 1, cell surface associated)
- TSPAN1 (tetraspanin 1)
- GKN2 (gastrokine 2)
- CLDN3 (claudin 3)
- ATP2C2 (ATPase secretory pathway Ca2+ transporting 2)
- CLIC6 (CLIC family member 6)
- CXCL16 (C-X-C motif chemokine ligand 16)
- ABCC3 (ATP binding cassette subfamily C member 3)
- ATP13A4 (ATPase 13A4)
- SCNN1B (sodium channel epithelial 1 subunit beta)
- SFTPA1 (surfactant protein A1)
- ITGB4 (integrin subunit beta 4)
- SCGB3A1 (secretoglobin family 3A member 1)
- AGR3 (anterior gradient 3, protein disulphide isomerase family member)
- SCGB1A1 (secretoglobin family 1A member 1)
- BTC (betacellulin)
- PGC (progastricsin)
- C1orf116 (chromosome 1 open reading frame 116)
- AMY1C (amylase alpha 1C)
- CX3CL1 (C-X3-C motif chemokine ligand 1)
- CFTR (CF transmembrane conductance regulator)
- VTCN1 (V-set domain containing T cell activation inhibitor 1)
- CLDN4 (claudin 4)
- CLDN18 (claudin 18)
- C3 (complement C3)
- SFTPD (surfactant protein D)
- STAT3 (signal transducer and activator of transcription 3)
- PIGR (polymeric immunoglobulin receptor)
- SFTPB (surfactant protein B)
- GGTLC1 (gamma-glutamyltransferase light chain 1)
- SLC44A4 (solute carrier family 44 member 4)
- ABCA3 (ATP binding cassette subfamily A member 3)
- SLPI (secretory leukocyte peptidase inhibitor)
- PRSS22 (serine protease 22)
- AGR2 (anterior gradient 2, protein disulphide isomerase family member)
- CD44 (CD44 molecule (IN blood group))
- CFI (complement factor I)
- CIMIP1 (ciliary microtubule inner protein 1)
- MS4A8 (membrane spanning 4-domains A8)
- SLC5A1 (solute carrier family 5 member 1)
- FXYD3 (FXYD domain containing ion transport regulator 3)
- TMEM125 (transmembrane protein 125)
- TACSTD2 (tumor associated calcium signal transducer 2)
- CXCL17 (C-X-C motif chemokine ligand 17)
- SFTA2 (surfactant associated 2)
- FOLR1 (folate receptor alpha)
- CP (ceruloplasmin)
- ADGRG1 (adhesion G protein-coupled receptor G1)
- TMC4 (transmembrane channel like 4)
- MVP (major vault protein)
- ELF3 (E74 like ETS transcription factor 3)
- AQP5 (aquaporin 5)
- CAPN8 (calpain 8)
- DNAH5 (dynein axonemal heavy chain 5)
- MUC16 (mucin 16, cell surface associated)
- EVPL (envoplakin)
- MUC5AC (mucin 5AC, oligomeric mucus/gel-forming)
- TMPRSS2 (transmembrane serine protease 2)
- HID1 (HID1 domain containing)
- DMBT1 (deleted in malignant brain tumors 1)
- SLC34A2 (solute carrier family 34 member 2)
- ARHGEF38 (Rho guanine nucleotide exchange factor 38)
- MUC20 (mucin 20, cell surface associated)
- SCGB2A1 (secretoglobin family 2A member 1)
- FAM3B (FAM3 metabolism regulating signaling molecule B)
- VWA2 (von Willebrand factor A domain containing 2)
- MSMB (microseminoprotein beta)
- DUOXA1 (dual oxidase maturation factor 1)
- C16orf89 (chromosome 16 open reading frame 89)
- ADGRF5 (adhesion G protein-coupled receptor F5)
- MUC5B (mucin 5B, oligomeric mucus/gel-forming)
- SCNN1A (sodium channel epithelial 1 subunit alpha)
- IL1R1 (interleukin 1 receptor type 1)
- SFTPA2 (surfactant protein A2)
- MLPH (melanophilin)
- SLCO2A1 (solute carrier organic anion transporter family member 2A1)
- KRT19 (keratin 19)
- MMP7 (matrix metallopeptidase 7)
- EHF (ETS homologous factor)
- CYP4B1 (cytochrome P450 family 4 subfamily B member 1)
- KRT7 (keratin 7)
- DUOX1 (dual oxidase 1)
- CEACAM6 (CEA cell adhesion molecule 6)
- WFDC2 (WAP four-disulfide core domain 2)
- CAPN13 (calpain 13)
- SFTA3 (surfactant associated 3)
- ARSD (arylsulfatase D)
